# myeloid cell homeostasis

Organism: Rattus norvegicus
Source: Gene Ontology annotations
Aspect: biological process
Evidence codes: ISO sequence orthology; ISS sequence or structural similarity

The process of regulating the proliferation and elimination of myeloid cells such that the total number of myeloid cells within a whole or part of an organism is stable over time in the absence of an outside stimulus.

Genes annotated directly (2):
- Sod1 (superoxide dismutase 1): acts upstream of or within, ISO | involved in, ISS
- Nckap1l (NCK associated protein 1 like): involved in, ISO

Genes annotated directly: acts upstream of or within, ISO (10):
Bak1, Bax, Bbip1, Bbs4, Bcl2l11, Fancc, Foxp3, Hamp, Il6, Ncstn

Further genes annotated to more specific terms (156):
Myb, Fam3d, Ufl1, Pknox1, Abcb10, Trim10, Rps17, Jam3, Ank1, Hcls1, Mpig6b, Ahsp, Casp3, Adgrf4, Hba-a2, Ercc2, Ncor1, Dnase2, Kmt2e, Rb1, Tcea1, Kit, Vps13a, Plek2, Slc15a4,
Pde4b, Mthfd1-ps1, Spi1, Hemgn, Ireb2, Mertk, Hdac6, Sfxn1, Fech, Hmgb1, Lyar, Tgfbr3, Prdx1, Slc25a38, Smad5, Epas1, ENSRNOG00000070249, Selenow, C5, Hmga1, Hmox1, Tmod3, Sp1, Dmtn, Adar,
Rps6, Adgrf5, Klf1, Rps14, G6pd, Racgap1, Xkr8, Mecom, Ccr2, Dyrk3, Hbbl1, Atp5if1, Ifng, Lyn, Mb, Tmem14cl1, Acin1, Nemp1, Gata1, Slc1a5, Etv2, Sp3, Cebpg, Rac1, Blvrb,
Zfpm1, Tspo2, Pla2g10, Hbz, Epo, Mfhas1, Slc11a2, Hbb-b2, Alas2, Cited2, Ikzf1, Srf, Mir451a, Itgam, Ehbp1l1, Bap1, Mir144, Kcnq1, Hbb-b1, Zbtb7a, Cdk5rap3, Rhag, Smarca4, Tspan9, Csf1r,
Tmem14c, Hspa9, Rps24, Chmp5, Gpi, Mthfd1, Jak2, Exoc6, Glrx5, Traf3ip2, Klf2, Slc4a1, Maea, Arid4a, Nfe2l1, Cfh, Med1, Hscb, Anxa1, Uba5, Sox6, Diaph3, Cdin1, Hnrnpu, Mims2,
Hba-a1, Id2, Bpgm, Hbb-bt, Axl, Bcl6, Rac2, Hcar2, Jmjd6, Rcor1, Gata3, Ampd3, Vegfa, Slc25a5, Rhd, Ptpn2, Sh2b3, Add1, Flvcr1, L3mbtl3, Slc25a40, Cdan1, Btk, Bmp4, Heatr3,
Tal1, Mpl, Scnn1b, Thra, Rps19, Mir122

Identifier: GO:0002262
Parent terms: is a immune system process; is a homeostasis of number of cells
Child terms with annotated genes: neutrophil homeostasis (23); mast cell homeostasis (1); erythrocyte homeostasis (137); monocyte homeostasis (3); macrophage homeostasis (1); eosinophil homeostasis (3); basophil homeostasis (1)
